Organism: Macaca mulatta
Source: Gene Ontology annotations
Aspect: molecular function
Evidence codes: IEA electronic annotation

Genes annotated directly (1):
- SLC52A2 (solute carrier family 52 member 2): enables, IEA

GO term: 4-hydroxybutyrate receptor activity
Combining with 4-hydroxybutyrte to initiate a change in cell activity.
Identifier: GO:0062124
Synonyms: gamma-hydroxybutyrate receptor activity
Parent terms: is a signaling receptor activity
